# hindbrain venous dural sinus

Organism: Mus musculus
Source: Alliance of Genome Resources curated wild-type expression
Aspect: anatomical structure

Genes expressed here (4):
- Vegfa (vascular endothelial growth factor A): (TS22, immunohistochemistry) PMID:26646502
- Foxo1 (forkhead box O1): (TS26, knock-in reporter) PMID:21397048
- Pgf (placental growth factor): (TS22, immunohistochemistry) PMID:26646502
- Pecam1 (platelet/endothelial cell adhesion molecule 1): (TS22, immunohistochemistry) PMID:26646502

Identifier: EMAPA:18634
Parent terms: part of hindbrain venous sinus
